# heterotypic cell-cell adhesion

Organism: Bos taurus
Source: Gene Ontology annotations
Aspect: biological process
Evidence codes: IEA electronic annotation; ISS sequence or structural similarity

The attachment of a cell to a cell of a different type via adhesion molecules.

Genes annotated directly (1):
- RNASE10 (ribonuclease A family member 10 (inactive)): involved in, ISS

Genes annotated directly: involved in, IEA (8):
ITGAD, THY1, ITGA4, IZUMO1, CD200, ITGB7, GLDN, ITGA5

Further genes annotated to more specific terms (4):
CTNNA3 DSC2 DSP JUP

Identifier: GO:0034113
Parent terms: is a cell-cell adhesion
Child terms with annotated genes: bundle of His cell-Purkinje myocyte adhesion involved in cell communication (4)
